Organism: Canis lupus familiaris
Source: Gene Ontology annotations
Aspect: cellular component
Evidence codes: IBA biological aspect of ancestor; IEA electronic annotation

Genes annotated directly (4):
- TMEM217 (transmembrane protein 217): is active in, IEA
- ABHD2 (abhydrolase domain containing 2, acylglycerol lipase): is active in, IBA | located in, IEA
- TMEM95 (transmembrane protein 95): located in, IEA
- CCR6 (C-C motif chemokine receptor 6): located in, IEA

Further genes annotated to more specific terms (16):
ADAM20, A0A8I3N5M8, LOC119876498, ADAM29, ADAM21, ADAM1A, LOC119872887, A0A8I3S664, LOC119869018, A0A8I3QCN3, RHO, LOC486076, OPN4, A0A8I3NGL4, LOC119877581, A0A8I3S364

GO term: sperm plasma membrane
A plasma membrane that is part of a sperm cell.
Identifier: GO:0097524
Parent terms: is a plasma membrane
Child terms with annotated genes: sperm head plasma membrane (16)
